Organism: Homo sapiens
Source: miEAA, miRTarBase mature

microRNAs (12):
hsa-miR-3934-5p, hsa-miR-6506-5p, hsa-miR-6807-5p, hsa-miR-7151-3p, hsa-miR-5697, hsa-miR-6504-3p, hsa-miR-5089-5p, hsa-miR-150-5p, hsa-miR-552-3p, hsa-miR-562, hsa-miR-619-5p, hsa-miR-6814-5p

microRNA set: WDR97
